Relations of Homo sapiens NGLY1 in MSigDB transcription factor motif sets, through Pathway Commons

NGLY1 has its expression controlled by POU1F1.